Disease: pontocerebellar hypoplasia type 14
Species: Caenorhabditis elegans
Database: Alliance of Genome Resources disease annotations
Description: A pontocerebellar hypoplasia characterized by congenital onset of progressive microcephaly, poor or absent psychomotor development, and severely impaired intellectual development that has material basis in homozygous or compound heterozygous mutation in the PPIL1 gene on chromosome 6p21.2.
Identifier: DOID:0112325
Synonyms: PCH14
Parent terms: is a autosomal recessive disease; is a pontocerebellar hypoplasia
Evidence codes: IEA electronic annotation

Associated genes (1):
- cyn-12 (Peptidyl-prolyl cis-trans isomerase): implicated via orthology, IEA based on PPIL1 (Hsa), Ppil1 (Mmu)
